Organism: Homo sapiens
Source: ChEA3 tissue library, brain
Content: genes co-expressed with the factor in samples of this tissue

Co-expressed genes (300):
RPL39P3, AC004006.2, PLXNA4, PKNOX2, AC016700.6, ROBO2, SATB2, ZEB2, PTPRO, CEP170, TRPC5, SERTAD4BP, FLRT2, GRIN2B, GRM7, FOXG1, FAT4, TRPS1, XKR4, TCF4, RP11-548B3.3, NEUROD6, ADCYAP1, EPHA5, RP3-403A15.5,
KCNH5, BCL11B, ROBO1, ADD2, NBEA, NFIA, DAB1, CCSER1, BCL11A, CELF2, GRIP1, ZNF704, NFIB, AC023283.1, CNR1, RP1-161N10.1, SLA, KIDINS220, CACNA2D1, ANK3, SMARCA2, ZNF804A, SRGAP1, NCAM1, SETBP1,
MMP3, NPR3, CTD-2146O16.1, KAT6B, ZNF385D, NEXMIF, SSBP2, KMT2C, PHIP, NOL4, ZNF91, ZNF292, SGO1P1, MEIS2, MPPED2, ERBB4, JMJD1C, NAV3, SESTD1, GPR63, STK32B, SPEN, MAP1B, TANC2, TTC3,
ALPK1, PCDHGA11, DPYSL2, ANKRD44, PGAP1, LRRC7, HDAC9, FUT9, FGD4, ST6GAL2, CREB5, SH3RF3, CCBE1, LCOR, TBR1, BHLHE22, KMT2E, GAREM1, TET2, LRP8, DAAM1, CRACD, DUSP4, CSRNP3, FNBP1L,
TMEM178B, NUDT3, MARK1, RP11-11N6.1, KIAA1549, YLPM1, LSAMP, PPP2R5E, TOP2B, HECTD2, ST8SIA2, TAOK1, KIF21B, NAV2, CHD9, MARCHF4, KCNH7, SYNE2, SPIRE1, PCLO, DGKI, KLF12, ANKRD50, NR4A3, SOBP,
RFX3, BACH2, AC005943.2, PEG3, FER, GADL1, NIPBL, XPR1, MTCO1P46, TP53BP1, SLC44A5, ARMH4, LRRTM2, CTD-2554C21.2, DACT1, NSD3, GPR12, FEZF2, ANKRD36C, PBX1, POU3F3, MAP2, TUBA1A, NLGN4X, JAKMIP2,
RUNX1T1, PUM2, AKAP13, STMN1, CSMD2, MAPK8, TIGD1, SETD2, FARP1, RFX7, KMT2A, ZNF154, AKR1B15, IRGQ, MTSS1, DCX, ASXL3, CSPG4P12, TNRC6B, ZNF532, ERC1, PBRM1, RDH16, ADGRF1, TOB1,
TCF21, PHACTR1, GNG2, NREP, MTRNR2L6, ZNF638, NYAP2, ZNF451, ZNF460, TRIM2, CNTN4, PCDHB12, HTN1, HECA, GNAZ, ASTN2, TPH2, RBFOX2, NTRK3, SRGAP2, NAV1, CLASP1, MAGI1, RPAP2, SLCO5A1,
DDX5, GRIA1, GATAD2B, REV3L, CFHR5, ZBTB44, GLRA2, NHSL1, DNAH10, DPF3, LDHAL6CP, RP11-629O1.3, POGZ, ARID1B, SHC4, AMER2, TMEM108, BNIP3L, KLF7, RP11-749H20.3, FRK, H3-3B, RIMKLB, ARID1A, ZSCAN30,
PPIP5K2, C4BPB, RSPO3, INSR, TMEM182, CTTNBP2, ORC4, CCDC93, NXNL2, CHRDL1, CEP15, AL023806.1, PANK3, LST1, AC008072.1, PDIK1L, SHPRH, ANKRD12, RC3H2, MBD5, CCSAP, C9orf72, EFR3B, EYS, KAT6A,
CCDC88A, MED13L, SHISA9, PARP15, PALMD, LCORL, DYNC1H1, THUMPD1, MACF1, FAM241A, ARX, CAMSAP2, ZNF471, KLHL28, IVNS1ABP, PUS7L, SOX11, AGO3, MEF2C, MN1, ZNF286B, PRDM2, DCLK1, LINC02898, ZNF518B,
NKAIN2, FRMD4A, PCDHA9, CEP85L, BCLAF1, THRAP3, GPATCH2L, INO80D, TIAM2, RNF152, PATE4, HTRA4, CFAP69, OGA, TMEM132B, AKT3, MASP1, ARL10, ZC3H11D, APC, RP11-124L9.2, CDH12, KLF8, RP1-76C18.1, AFDN

Transcription factor: SOX5 (SRY-box transcription factor 5)
